# primary ciliary dyskinesia 17

Organism: Mus musculus
Source: Alliance of Genome Resources disease annotations
Evidence codes: IEA electronic annotation

A primary ciliary dyskinesia that is characterized by autosomal recessive inheritance with inner and outer dynein arm defect, early infantile onset of respiratory distress, and variable occurence of laterality defects and has material basis in homozygous mutation in the CCDC103 gene on chromosome 17q21.

Associated genes (1):
- Dnaaf19 (dynein axonemal assembly factor 19): implicated via orthology, IEA based on DNAAF19 (Hsa)

Identifier: DOID:0110621
Synonyms: CILD17; primary ciliary dyskinesia 17, with or without situs inversus
Parent terms: is a primary ciliary dyskinesia
